# SW 480

Organism: Homo sapiens
Source: Harmonizome dataset Klijn et al., Nat. Biotechnol., 2015 Cell Line Gene Expression Profiles
Set type: cell line
Association: gene-cell line associations by differential expression of gene across cell lines
Measurement: gene expression by RNA-seq

High expression (766):
MIPEPP3, ETV3, PABIR3, NSMF, HOXB3, CDK8, SYNE3, CTDSPL, MRPS22, AATF, MEPCE, APEX2, TNFRSF1B, LOC284023, PPP1R2, CENPO, EFNB1, TUSC2, ETV3L, SLC2A1-DT, BCL2L15, NGFR, ATG101, GRIP2, PABIR2,
SLC48A1, ZSWIM9, AXIN2, SPATA13, SORBS1, MIGA2, ATXN7L1, PRAG1, SLC1A5, BCL2L1, ABHD6, GLRX5, CKMT2, MSX1, KIZ, ITPKA, RCC1L, ACADVL, MOSPD1, SLC2A3, NAPG, TNK2-AS1, TRIM56, NSUN5, MYH7B,
POP7, PNPLA7, SLC41A3, NFE2L3, PDAP1, IRF3, MRM1, TKTL1, DUSP6, NACA4P, ULK4, PPFIBP1, DCUN1D3, COPS6, POC1A, DOCK9, IFRD1, ZNF385A, PRKAR2A, HOXB7, CPSF4, CCDC120, MIR4435-2HG, UTP14A, TNK2,
PPP1R2B, PLP2, H2AX, SPOUT1, ETV4, XPA, DNTTIP1, MGAT5, MCM7, IRAG1, IER5, PCOTH, UQCC5, DNAJC2, SNHG10, ZSCAN25, OSBPL3, TLE3, SNORD86, MYEOV, SRRT, LIMS1, TEX261, MRM3, TRIM41,
PRKAR1B, RCN1, RHOB, ITGB5, PBX4, NKD1, BCL2L12, OXR1, CEP76, TAF6, WDR74, TCOF1, GAR1, BAP1, UXT-AS1, PIGW, PHRF1, RRP1, CHLSN, SLC2A1, SLC4A3, MIR1915HG, ADCY3, POM121C, ACTN4,
MSI2, SCML1, ADRM1, RRM2, SRGAP2, SWI5, CCDC9, MAP7D2, LOC100506634, PPM1G, CTR9, MRPS6, POLR2J, MIR1204, APOBEC3C, LOC100507346, TGM2, MIR3661, IL17RD, POLR1G, SNORD88B, BCAN, PTCH1, GIGYF1, DUS3L,
SNAPC4, TINAGL1, CEP78, ROCK2, PSMC1, WASH2P, ZNRF3, S100A3, PKIG, AOPEP, RAB20, PDE4D, NAGS, PHLDB1, INPP5K, WRAP53, TRMT61A, GNB2, OVCA2, GRWD1, SLC26A4, H2BC11, CCND1, MGC72080, SERPINF2,
SRA1, ZFP36L1, LRCH1, ZDHHC9, ERCC6L2, COQ8B, EIF5A, ADGRF3, MRM2, RNASEH1, AAMP, RNF167, CCDC137, RINT1, IFRD2, CADM4, TMA7, ASB6, MAGI1, EIF5A2, NLK, PPDPF, C1QTNF9B, SLX9, LOC171391,
RALY, ERCC1, MYO1D, CCDC157, PRICKLE3, RPS26, RTEL1, RBM10, FGD5, PIGL, SMC5-DT, CLCN2, PSMC2, SOX9, PALS2, CHPF, SENP3, HCFC1, U2AF1, HSPBP1, PHLDA3, TSR2, PPP1R35, ANXA2P2, WDR13,
CNTROB, CUEDC1, ZFPL1, AKAP12, DYNLL2, GRK6, PSMD6, DNAH3, GPN2, DLG4, KCNJ5-AS1, RPP14, TMEM139, SDSL, DLGAP1-AS2, COL9A3, IRAK1, UFSP1, ZXDC, DOK1, RTKN, RAPGEF3, GPALPP1, DDX12P, EMC6,
SERINC2, DNAAF10, EPB41L4A, SLC5A3, GARIN5A, HAP1, FBXO27, SEPTIN4, MPHOSPH8, GATD1, NEBL, RASL10B, PPME1, SNORD23, RRP9, EPHA4, PDGFB, STK11IP, MICU2, SIVA1, LOC100630923, RBM42, MRPL58, DPH1, NTMT1,
C9orf43, GFM1, CCNK, HSPH1, GARRE1, MALINC1, ISCA2, CENATAC, RFC2, C19orf48P, ZNRD2, CCDC12, GPS2, PQBP1, PRKRIP1, STOML2, TMEM198, NANOS1, ZFHX3, DNPEP, LRCH4, SUV39H1, DNAAF5, INTS11, PAX6,
SKA3, ETFB, SIGMAR1, ANO1, METTL9, CBX8, DGKH, NFE2, GET4, DHX34, MRPL38, GEMIN4, MIR636, ZBTB46, NOP2, BCS1L, MFSD11, ZNF789, POLR2A, DKC1, SPRYD7, HARS1, ACTR8, EHD4, APEH,
RABEPK, SLIT1, ARAF, ITGA7, GLOD4, MRPL57, TNS4, RNF216P1, HUWE1, ATP5MF-PTCD1, SNORA71C, DDX56, TSC22D1, HAUS7, ING1, POR, IMP4, NAT9, MIA-RAB4B, SP2, WDR4, GEMIN5, USP39, EIF4H, RAB42,
PTPN1, CCDC51, PRPF19, EXOSC3, TSSC4, APOBEC3B, LAS1L, PPP1R26, TMEM115, GPSM2, ACOT9, RAD54L2, ZDHHC5, PTCD1, PARL, GLS2, CARD9, MAPKAPK3, ACTR5, THSD1P1, SART1, LINC00674, URB1, TPRKB, RBM15B,
REP15, ALOX12B, ZNHIT1, CTNNB1, GTF3A, MIRLET7BHG, ABLIM1, KCTD11, TIPARP-AS1, PMS2P3, APOBEC3F, RAB43, BRMS1, SCAF4, F12, NPC2, PRR7-AS1, NOM1, ACBD7, SACK1D, ZNF792, PAQR4, SAP130, SIRT7, LOC100289561,
PTRHD1, DUS4L, DBNL, SMG9, LOC100128653, UHRF1, INAFM1, SLC71A3P, PJA1, MED22, STPG4, ACTN1, TNK1, ANKRD23, RNF216, WDR81, RAD51C, RELL2, CDK12, FANCG, ZGPAT, PPARD, RPS7, RNF43, LNX2,
PDGFA, MYBBP1A, DLG1-AS1, METTL1, RNF6, DHRS11, EDARADD, CYTOR, USP12, NRARP, ACP7, FBXL14, NLE1, TRRAP, UXT, ATRIP, WBP4, ZMIZ2, STEEP1, PILRB, PDCD2L, PAN3-AS1, TMT1B, RPL21, UBAP2,
CLUH, LRRC75A, SCARNA13, SMPD4, RRP1B, LTO1, FOXJ2, LTBP2, XRCC3, S100A5, NDOR1, RFT1, ZNF142, PRR7, ZNF628, TFPT, PIN4, NFKBIB, TAF10, ID2-AS1, DNAH12, ARIH2OS, PSMB6, ATP5MF, RPRD1B,
SLC2A4RG, POLR2D, TCF7, PMS2P1, CLDND2, APTR, AP3S1, ZKSCAN5, LENG1, PALD1, CGREF1, UMPS, LASP1, CCDC97, DYNC1LI1, AMPD3, EXOSC8, PITPNA, E2F1, RAD23B, MIR25, NEK3, GLB1L2, H1-2, JOSD2,
MPDU1, RRP8, GAD1, INTS1, TMEM45B, COQ4, SLC38A5, MIR4754, AGPAT2, MACF1, PRPF4, MBLAC1, HSPA12A, GOLGA7B, TGFBRAP1, BCORL1, TIMCC, PSMD11, TRAPPC14, NUBP1, MRPS31, LRWD1, SHKBP1, RPL36A, SMPD5,
STAG1, AURKB, SAFB2, SLMAP, MIR1292, RDM1, HDAC4, ZNF827, PRELID1, PHLDB2, MRPS2, CHRNB1, LOC100506860, SNORA31, NXF1, EOLA2, DHRS7B, NUDT22, LYRM1, TOMM5, LMTK2, NR1H2, DND1, PSMD3, ARL4D,
TESK1, AGAP11, UQCC3, NIBAN2, LOC148413, FAM120AOS, DBF4, FIGNL1, MIR3176, TMEM11, PKMYT1, C11ORF48, AURKAIP1, MTA2, AFAP1L2, ASXL2, MIR4709, LPCAT2, LIME1, RTEL1-TNFRSF6B, ZSCAN21, SAE1, MECP2, TRPM2, EXOSC7,
SAAL1, SUGT1, EIF2B2, RPL23AP64, CNP, SNX12, YBX2, TSC22D4, PIGO, TRIB1, FABP3, COASY, CCDC86, LOC401010, TIMM10, SPATA31H1, NEK4, FBL, RPS2, NAA30, CNN2, CDC6, IGFBP6, ID2, ELAC2,
FOS, AGAP1, CEP170B, S100A2, KIF9, PDCD5, MIP, RDH5, BRCA2, LMBR1, CRK, PPM1N, POLD2, NCBP3, DIDO1, BUD31, MRPL52, SHPK, NDUFA12, ITFG2, S100A4, MRGBP, H2BC12, LOC100506518, EMC10,
CNPPD1, FBXO17, DEDD2, GAPDHS, POLD1, PRMT1, GALR2, FUBP3, CYTH3, TMEM243, TSEN54, LARS2, NOSIP, CDC25A, ZDHHC24, SURF6, NUP88, LOC100128130, FLNA, PVT1, DNAH17, DNAJC15, C21orf58, ESYT1, CD9,
IQCC, SPTBN5, NEK9, H3C4, IFITM2, MTLN, MON1A, POLR2F, ACVR1B, HYAL2, U2AF2, NOC2L, VIPR1, CACTIN, ATG12, PCLO, FGF18, CHST11, DBF4B, PTRH1, PDLIM2, H2AC7, FIZ1, RAE1, CDK5RAP1,
KCNQ1OT1, MIR4745, AHCY, DHRS2, MPLKIP, HGS, HNRNPAB, TSR1, DCAF1, TXNDC17, CYB5D1, AAAS, TRAIP, MTG2, GSS, TMEM177, LRRC34, TOMM34, H4C16, KPNA4, PSMD8, SNORD49B, NXN, EPN1, GMPS,
MIR3653, GPKOW, TRIM66, E2F8, UQCRC1, TROAP, TRAF6, SNORD125, TEAD4, TOGARAM2, POLA2, MROH6, PHC2, EFTUD2, BAZ2A, KHK, RPP30, USP11, DLEU2, MIR93, DARS1, CEP131, CASKIN2, SHROOM1, RBM20,
CRCP, CXorf38, KIAA0753, MYG1, POLA1, ARRDC1-AS1, NORAD, PLXNA1, ARIH2, HOXB9, TPTE2P5, POLDIP2, LIMK1, UBE2M, EIF6, CMAS, EEF1B2, HNRNPUL2-BSCL2, ORC5, DNAJC14, TOMM40, IFT22, SCAF1, OBSL1, TOP3A,
C19orf47, ALKBH4, ACTL6A, C2CD3, ANAPC1, RHEBL1, LOC100291105, BCL7B, PDCL3, CAD, SAP18, CACTIN-AS1, OGFR, PSMC3, SLC7A8, LOC100506114

Low expression (805):
FAM13A-AS1, FAM13A, IDI2, MIR4800, MXD4, ANKRD13C-DT, TRAF3IP2, ZNF397, HHIPL2, C18orf32, RNF122, ARNT, RNF135, FOXP1, PIERCE2, CBLB, PRDX5, POLI, DHFR2, BPNT1, TNFSF4, PEX2, TMED3, ZHX1, FRRS1,
MIA3, ATXN7L3B, RIMOC1, TRAPPC8, ZNF550, GLT8D2, LMBRD1, FPGT, AURKC, ABCC2, LACTB, TMEM144, IQCN, NEMF, SPARCL1, DUSP19, CTSO, IDI1, COL5A2, LOC100505549, ZNF264, HMGCS1, WFDC21P, MGARP, ZNF304,
SWT1, DYNC2LI1, SS18, GALNT1, KIAA0586, RICTOR, ALDH8A1, HLTF, TMEM135, YY1AP1, INSIG1, NSUN3, CDC42SE1, STAT4, TBC1D7, ZC3H7A, GORAB, MAP2K6, RTL8A, PIK3C3, SESTD1, IFIT1, BLZF1, MIR4761, TRIM34,
TAF11, ZFAND6, USP30, KIFAP3, MORF4L1, NDUFS5, COMT, KIAA1328, CMPK1, ADSS2, RTL8C, PIGB, LURAP1L, NARS1, LOC653739, ZNF821, EMC2, PKIB, SSR1, TET2, SENP7, PCED1B, TBC1D32, PI4KAP2, CCDC175,
TBCE, TIPRL, RGS2, ATOSA, PDP2, DDX60, JKAMP, VTA1, TNFRSF11A, MON2, DYM, SREBF2, SPG21, NUDT9, DNAAF4-CCPG1, CTSF, EFCAB7, MANEA, CAPS2, TIGD2, PCMTD1, ETFDH, CCDC159, IDI2-AS1, RAB2B,
PAK1, FPGT-TNNI3K, ZSCAN30, SPATA17, TIA1, TLR1, MFF, RNF5P1, PRG4, TBC1D23, GEMIN8P4, C1QTNF3, YPEL2, SDCCAG8, RNF139, FRS2, PKD1L3, OSGEPL1, MSMO1, ZNF24, PCAT6, AGO4, EPS15, VEGFA, CCDC7,
CCDC102B, CREB5, SEMA3C, CCPG1, FAM114A2, BORCS7, DDX59, ZNF271P, MRPL42P5, C5orf22, AGPAT4, WDR7, LOC100507557, TRIM6-TRIM34, ATP7A, MAP2, AHI1, DECR1, CFAP221, INTS3, FRYL, SSR2, BTN3A1, OSTC, FBXO32,
FAM151B, ACSL3, KLHL28, BTG1, CHD9, MANBA, SIKE1, ARMH1, TFG, AP3B1, IREB2, LOC100506551, MED30, MSH4, COP1, NIT1, NCSTN, VPS28, RELCH, THAP2, PLGRKT, MRPS21, ITFG1, PNRC1, ZSCAN2,
GSE1, AMPD1, LOC100506674, TOMM70, COQ3, RHOBTB1, SLC2A13, NUCB1, RBM43, SGSH, TTC33, VAMP4, BTN3A3, GASK1B, CDC73, FRMD3, SH3GLB1, MIR4750, INTS8, CCDC181, SLC26A11, RALGAPA1, SNORA72, MDFIC, SCOC,
SMAD4, RIT1, LOC100130219, CARD14, HMGCR, MED23, CCDC88B, BTN3A2, MAPK6, OCEL1, PGRMC2, ABI3BP, APH1A, LYST, FMO5, RFX5, G2E3, IKZF2, SRGAP3, IFNGR1, CHRAC1, TRIM78P, CDC42, SAMD9, HERC4,
RBM44, C4orf33, ZNRF1, LTAP1, RAB3GAP2, KPNA5, TNXB, PIGN, MKLN1-AS, SMARCAD1, PIK3R3, EYS, LCP1, KLHDC3, CNST, DRC10, ALCAM, DYRK2, TMEM183BP, MECOM, USP2, TBK1, MARF1, LNP1, LRRC27,
GEMIN2, PJA2, LRGUK, ZNF300, HDHD2, SLC39A10, TMEM225B, TSNAX, PBXIP1, IFIT2, CCDC167, DGAT1, PPP1R3B, RNF138P1, DTD2, TANK, TM2D1, ANKRA2, CENPC, SCAMP3, CFL1P1, ZNF624, STK3, PIPOX, CEP97,
SP110, C18ORF21, GOLPH3, NAV3, KLHL12, USP15, TM2D3, ELP2, EPRS1, TBC1D31, B4GALT3, TRIM5, PTBP2, POLK, KIAA0513, ZNF548, SLC12A5, FDFT1, DPYD, FECH, LOC100507577, POLR3B, MICU1, BST1, IFT140,
GDPGP1, WNT2B, ZNF132, C9orf72, USP50, UFC1, EDEM3, IER3IP1, PCDHB9, ATG10, LDLRAD4, ZNF585B, HSD17B7, LOC643770, ACBD5, ZMYM6, ZCWPW2, GAB1, L3MBTL3, OCIAD1, HMG20A, SEC24D, EFR3A, LNX1, ADAM10,
NUF2, BPGM, LARP4B, PPT1, FGGY, SSU72, FCHO2, TNFSF13B, NUTM2A-AS1, NEURL1, CYRIB, THBS4, SETDB1, ABCB10, FAABTP, PLAAT4, VPS4B, PLXNA2, AGFG1, ACTR10, MAZ, SNRNP35, HGSNAT, KCNAB1, GOLPH3L,
PTPRB, CD47, CAMK2D, DEPTOR, FRA10AC1, VPS13B, ACBD3, DUSP10, UBC, CRADD, RHBDL2, RHBDD1, COPB1, SNX4, HINT3, TMEM254, GGPS1, ADORA2A, TRPM7, HMGN5, TMT1A, TMEM126A, HECW2, LOC100506606, PRUNE1,
AQR, ZNF773, PHF20L1, CDK14, NIM1K, ZNF658, ZDHHC17, THUMPD2, ZBTB1, GLO1, SLC38A2, AMY2B, GTF2B, CDPF1, HERPUD2, RNF111, N4BP2, SERINC1, TMEM183A, SKOR1, OGFRL1, FRK, ZNF136, MYSM1, C1orf56,
GAREM1, FAM20B, PRSS12, ZHX1-C8orf76, TENT2, PLOD2, LOC100505991, ACER2, MIR1282, PSAP, PITRM1, XPR1, CEP57L1, SERF2, UAP1, ATP10D, STK17B, AMN1, MIR4680, MVP, BDH2, BABAM2, SOS2, C18orf54, CILK1,
AGA, ANKRD6, ELF2, BNIP3, WIPF1, CNOT2, MBTPS1, SCD, THBS3, PDE8B, ATXN10, ASTE1, COMMD8, TLR6, QTMAN, LRIG3, SPRTN, ZCCHC2, LMO4, DCAF11, NFKBIZ, TRAM1, ANKS1B, USO1, GSTM3,
LOC100147773, RNF19A, ZNF564, ADHFE1, ARL1, FAR2, ZNF14, MMUT, KIF28P, RAB27A, ALPK1, TPGS2, JMJD1C, MEIOC, CHP1, SREK1IP1, CPEB3, SAMD13, ID3, SMAD2, DOCK10, NUBPL, ANKRD13A, ANKRD19P, GNS,
KCNIP4, CPE, DERL1, RIC1, FAM135A, RAB3D, SIAH1, PI4KB, TSPAN14, GATM, PDGFC, MTMR12, TCP11L2, MEGF9, SLC71A1, SNORD58A, NDUFB8, RSPH9, ID1, KRTCAP3, ADAR, DAPK2, DNAJC27-AS1, WDR70, SHPRH,
IDH1, PLEKHH3, RLF, PHKB, GBP2, ZNF726, ZNF396, KDM8, RSPH4A, LIPA, EIF1B-AS1, SNORD58C, KATNBL1, NEK7, ZNF655, SEC31A, SCP2, C1QTNF3-AMACR, CTBS, ADCY5, ZMYND11, UBE2W, RAB11FIP2, ARPC5, ACAD10,
WDR26, LRP5L, TMED5, NADK2, DISP1, SLC19A2, CHTOP, RXRB, GLDC, CASP4, MDM2, LOC439994, DDX60L, TOP2B, TBC1D15, TRPS1, TMEM53, AFG2A, NRCAM, ZNF638, LOC100507258, SCFD1, CUTC, SENP8, ANKRD50,
TRIQK, RN7SL1, HSD17B4, BBS4, FAM229B, SLC18A2, GTPBP4, TPR, EGLN1, SP140, ZNF34, ASCC3, LOC100506023, OMA1, ARFGEF1, OLMALINC, SEC24B, DHRS7, HBP1, COG7, NIPSNAP3A, BEND3P3, AKAP13, CNDP2, UQCRB,
XPNPEP1, AKR1B1, XBP1, PHLPP1, AKAP6, MBD2, RNF5, ZNF627, NOP10, ODF2L, ENTPD7, MTX3, SLC1A1, LOC100506730, DTWD2, TAOK3, PDCD4, GFM2, SCAMP1, HDIP1, P4HA1, TATDN3, FBN1, ZNF267, AP1G1,
NDUFS2, SBSPON, CGNL1, GRIN3A, CHEK2, TMEM168, HCG25, CLDND1, LDHD, TSNAX-DISC1, LMAN1, ALAD, CIDEC, ETFBKMT, CAMK2G, KHDC1, INE2, SEPTIN7, CD55, IL1RAP, DORIP1, SNX27, DHX29, UBE2Q2P1, CDCP2,
PROM2, MMAA, FLJ45513, ZKSCAN3, DUS2, USP18, LOC100506639, IMP3, NR4A2, SNX6, ELL3, BICRAL, IFI16, CHIC2, CDC50A, SH3BGRL, RNPEP, CNNM2, ANKRD36BP1, NBN, MYLK4, TRAPPC13, CSF1R, MTMR9, DNALI1,
LOC100506870, NPTN, UBR5, SCAPER, BCL6, MKNK1-AS1, RNF11, KLHL2, ENTPD3, RO60, MOB3B, CCR10, CASP7, TNKS, RNASEL, LPGAT1, DCAF6, CASTOR1, PEG10, ELOVL6, PPM1E, GRAMD1C, SNURF, PNISR, FAM227B,
ZFYVE16, ALPK3, SLC39A6, CNIH2, MYLK3, LOC100130357, SLC13A4, GLIPR1L1, ZNF561, TCTN3, APH1B, PRKAB2, FMO4, VIPAS39, SPOCK1, ZNF586, UBL7, MVK, DENND1B, PIK3IP1, STAU2, FHIP2A, TP53BP1, ARL6, SNRPN,
KDM4A, SEC22B, BLOC1S6, METTL14, LINC00663, ANKRD13C, EXOC3L1, ASCC1, PLCB1, PCDHB10, TTC17, WDFY1, RGS5, ZKSCAN4, CNEP1R1, TMEM59, WSB1, ARLN, ULK1, THAP5, AFAP1-AS1, BPNT2, KMO, DEDD, PPM1A,
GABARAPL2, CRSP8P, WASHC4, SSBP2, AASDH, ATP8B1, PITRM1-AS1, TGS1, RASGRF2, GBA1LP, SCARB2, LOC390806, TXNL4A, RAB2A, RAB11A, SUDS3, LAMA2, LAMB2P1, SMAD5-AS1, MARCHF2, TLE1, CISD1, TRIM6, IST1, ANKRD44,
TTC28, STON1, GCNT2, RPS15AP10, MTERF2, BNIPL, LINC01465, FBXW8, CNOT8, CHD1L, TRAFD1, TMX3, TNFAIP8, HCFC1R1, TAPT1, KDM5B, PIGK, RN7SL2, TSTD3P, SNAPC5, ATP5F1A, PLCL2, TRIM69, ATG4C, CIART,
BGLAP, KLHL3, ZDHHC1, SHOC2, TAS2R5
